NagQ iModulon
Pseudomonas aeruginosa PAO1, iModulonDB, dataset precise364

Regulator: NagQ or GbuR
Function: N-acetylglucosamine catabolism
Category: Carbon Source Utilization
Overlap with the known regulon: precision 35%, recall 75%
Method: independent component analysis of an RNA expression compendium
Expression variance explained: 0.23%

Member genes:
- PA1418: sodium:solute symport protein [Amino acid transport and metabolism]
- gbuA (PA1421): guanidinobutyrase [Amino acid transport and metabolism]
- PA2252: AGCS sodium/alanine/glycine symporter [Amino acid transport and metabolism]
- PA3757: transcriptional regulator [Transcription]
- PA3758: N-acetylglucosamine-6-phosphate deacetylase [Carbohydrate transport and metabolism]
- PA3759: aminotransferase [Cell wall/membrane/envelope biogenesis]
- PA3760: N-acetyl-D-glucosamine phosphotransferase system transporter [Carbohydrate transport and metabolism]
- PA3761: N-acetyl-D-glucosamine phosphotransferase system transporter [Carbohydrate transport and metabolism]
- PA4975: NAD(P)H quinone oxidoreductase [Function unknown]
- aruH (PA4976): arginine:pyruvate transaminase AruH [Amino acid transport and metabolism]
- aruI (PA4977): hypothetical protein [Amino acid transport and metabolism]
- PA4978: hypothetical protein [Energy production and conversion]
- PA4979: acyl-CoA dehydrogenase [Lipid transport and metabolism]
- PA4980: enoyl-CoA hydratase [Lipid transport and metabolism]
- PA4981: amino acid permease [Amino acid transport and metabolism]
- PA4982: two-component sensor [Signal transduction mechanisms]
- PA4983: two-component response regulator [Signal transduction mechanisms]
